microRNA set: positive regulation of homotypic cell-cell adhesion (GO:0034112)
Species: Homo sapiens
Database: miEAA, GO Annotations indirect mature

microRNAs (73):
hsa-let-7g-3p, hsa-miR-106a-5p, hsa-miR-106b-5p, hsa-miR-107, hsa-miR-125a-5p, hsa-miR-128-3p, hsa-miR-146a-5p, hsa-miR-155-5p, hsa-miR-15b-5p, hsa-miR-16-5p, hsa-miR-17-5p, hsa-miR-181b-5p, hsa-miR-186-3p, hsa-miR-18a-5p, hsa-miR-204-5p, hsa-miR-20a-5p, hsa-miR-20b-5p, hsa-miR-214-3p, hsa-miR-216b-3p, hsa-miR-218-5p, hsa-miR-23b-3p, hsa-miR-302a-3p, hsa-miR-302b-3p, hsa-miR-302c-3p, hsa-miR-302d-3p,
hsa-miR-302e, hsa-miR-30a-5p, hsa-miR-30b-5p, hsa-miR-30c-5p, hsa-miR-30d-5p, hsa-miR-30e-5p, hsa-miR-335-5p, hsa-miR-34a-5p, hsa-miR-372-3p, hsa-miR-373-3p, hsa-miR-4438, hsa-miR-4640-5p, hsa-miR-4726-5p, hsa-miR-4731-5p, hsa-miR-4735-5p, hsa-miR-4775, hsa-miR-503-5p, hsa-miR-5089-5p, hsa-miR-512-3p, hsa-miR-519d-3p, hsa-miR-520a-3p, hsa-miR-520b-3p, hsa-miR-520c-3p, hsa-miR-520d-3p, hsa-miR-520e-3p,
hsa-miR-520g-3p, hsa-miR-520h, hsa-miR-526b-3p, hsa-miR-5589-5p, hsa-miR-590-3p, hsa-miR-598-5p, hsa-miR-603, hsa-miR-619-5p, hsa-miR-622, hsa-miR-6504-3p, hsa-miR-6506-5p, hsa-miR-6508-3p, hsa-miR-6512-3p, hsa-miR-6720-5p, hsa-miR-6807-5p, hsa-miR-6849-3p, hsa-miR-6853-5p, hsa-miR-7151-3p, hsa-miR-8088, hsa-miR-8485, hsa-miR-9-5p, hsa-miR-93-5p, hsa-miR-98-5p
